# heart disease

Organism: Xenopus laevis
Source: Alliance of Genome Resources disease annotations
Further genes annotated only to more specific terms: 974
Evidence codes: IEA electronic annotation

A cardiovascular system disease that involves the heart.

Associated genes (249):
- corin.S: implicated via orthology, IEA based on CORIN (Hsa)
- f2.S: marker via orthology, IEA based on F2 (Hsa)
- nppa.S: marker via orthology, IEA based on NPPA (Hsa)
- gch1.L: implicated via orthology, IEA based on GCH1 (Hsa)
- phactr1.S: implicated via orthology, IEA based on PHACTR1 (Hsa) | marker via orthology, IEA based on PHACTR1 (Hsa)
- gpx4.L: marker via orthology, IEA based on GPX4 (Hsa)
- mlxipl.S: implicated via orthology, IEA based on MLXIPL (Hsa)
- serpina1.L: implicated via orthology, IEA based on SERPINA1 (Hsa)
- gpx3.S: marker via orthology, IEA based on GPX3 (Hsa)
- ampd1.L: implicated via orthology, IEA based on AMPD1 (Hsa)
- mmp3.L (matrix metallopeptidase 3 L homeolog): implicated via orthology, IEA based on MMP3 (Hsa)
- vcam1.L (vascular cell adhesion molecule 1 L homeolog): marker via orthology, IEA based on VCAM1 (Hsa)
- f12.L (coagulation factor 12 (Hageman factor) L homeolog): marker via orthology, IEA based on F12 (Hsa)
- irf8.S: implicated via orthology, IEA based on IRF8 (Hsa)
- cd36.L: marker via orthology, IEA based on CD36 (Hsa)
- csf3.L: implicated via orthology, IEA based on CSF3 (Hsa)
- mttp.2.S: implicated via orthology, IEA based on MTTP (Hsa)
- ednrb.L: marker via orthology, IEA based on EDNRB (Hsa)
- rtel1.L: implicated via orthology, IEA based on RTEL1 (Hsa)
- il1b.S: implicated via orthology, IEA based on IL1B (Hsa)
- mpo.L: marker via orthology, IEA based on MPO (Hsa)
- cyp2j2.L: implicated via orthology, IEA based on CYP2J2 (Hsa)
- nppa.L: marker via orthology, IEA based on NPPA (Hsa)
- itgb3.L: implicated via orthology, IEA based on ITGB3 (Hsa)
- ace2.L: implicated via orthology, IEA based on ACE2 (Hsa)
- hmgcr.S: implicated via orthology, IEA based on HMGCR (Hsa)
- apoe.L: implicated via orthology, IEA based on APOE (Hsa)
- adipoq.S: marker via orthology, IEA based on ADIPOQ (Hsa)
- crp.2.S: implicated via orthology, IEA based on CRP (Hsa)
- igfbp5.L (insulin like growth factor binding protein 5 L homeolog): implicated via orthology, IEA based on IGFBP5 (Hsa)
- lgals2.L: implicated via orthology, IEA based on LGALS2 (Hsa)
- ada.L: marker via orthology, IEA based on ADA (Hsa)
- igfbp5.S: implicated via orthology, IEA based on IGFBP5 (Hsa)
- vcam1.S: marker via orthology, IEA based on VCAM1 (Hsa)
- crp.4.L: implicated via orthology, IEA based on CRP (Hsa)
- ctf1.L: marker via orthology, IEA based on CTF1 (Hsa)
- glul.L (glutamate-ammonia ligase L homeolog): implicated via orthology, IEA based on GLUL (Hsa)
- serpinf1.L: marker via orthology, IEA based on SERPINF1 (Hsa)
- itgav.L: implicated via orthology, IEA based on ITGAV (Hsa)
- srd5a1.S: marker via orthology, IEA based on SRD5A1 (Hsa)
- mpo.S: marker via orthology, IEA based on MPO (Hsa)
- crem.L: implicated via orthology, IEA based on CREM (Hsa)
- sod3.L: implicated via orthology, IEA based on SOD3 (Hsa)
- flt1.L: marker via orthology, IEA based on FLT1 (Hsa)
- enpp1.L: implicated via orthology, IEA based on ENPP1 (Hsa)
- s100a1.L (S100 calcium binding protein A1 L homeolog): marker via orthology, IEA based on S100A1 (Hsa)
- tbx2.L: implicated via orthology, IEA based on TBX2 (Hsa)
- ednra.L (endothelin receptor type A L homeolog): marker via orthology, IEA based on EDNRA (Hsa)
- apoe.S: implicated via orthology, IEA based on APOE (Hsa)
- hmgcr.L: implicated via orthology, IEA based on HMGCR (Hsa)
- esr2.L: implicated via orthology, IEA based on ESR2 (Hsa)
- nos3.L: implicated via orthology, IEA based on NOS3 (Hsa)
- serpinf2.L: marker via orthology, IEA based on SERPINF2 (Hsa)
- apob.L: implicated via orthology, IEA based on APOB (Hsa)
- ednrb.S: marker via orthology, IEA based on EDNRB (Hsa)
- f3.L (coagulation factor III (thromboplastin, tissue factor) L homeolog): implicated via orthology, IEA based on F3 (Hsa)
- cd40.L: implicated via orthology, IEA based on CD40 (Hsa)
- trim44.L (tripartite motif containing 44 L homeolog): marker via orthology, IEA based on TRIM44 (Hsa)
- pcsk9.S: implicated via orthology, IEA based on PCSK9 (Hsa)
- ryr1.S: implicated via orthology, IEA based on RYR1 (Hsa)
- vegfa.S: marker via orthology, IEA based on VEGFA (Hsa)
- ednra.S: marker via orthology, IEA based on EDNRA (Hsa)
- f13a1.L: implicated via orthology, IEA based on F13A1 (Hsa)
- fgf2.S: marker via orthology, IEA based on FGF2 (Hsa)
- lepr.L: implicated via orthology, IEA based on LEPR (Hsa)
- ace.L: implicated via orthology, IEA based on ACE (Hsa)
- mthfr.L: implicated via orthology, IEA based on MTHFR (Hsa)
- gpx1.S: marker via orthology, IEA based on GPX1 (Hsa)
- gh1.L: implicated via orthology, IEA based on GH1 (Hsa)
- xdh.L: implicated via orthology, IEA based on XDH (Hsa)
- cetp.L: implicated via orthology, IEA based on CETP (Hsa)
- apoa4.L: implicated via orthology, IEA based on APOA4 (Hsa)
- gdf1.S: marker via orthology, IEA based on GDF1 (Hsa)
- ppp3r1.S: implicated via orthology, IEA based on PPP3R1 (Hsa)
- kcnmb1.S: implicated via orthology, IEA based on KCNMB1 (Hsa)
- mlxipl.L: implicated via orthology, IEA based on MLXIPL (Hsa)
- ctf1.S: marker via orthology, IEA based on CTF1 (Hsa)
- kcnmb1.L: implicated via orthology, IEA based on KCNMB1 (Hsa)
- xrcc3.L: implicated via orthology, IEA based on XRCC3 (Hsa)
- mlxip.S: implicated via orthology, IEA based on MLXIP (Hsa)
- erbb2.S: marker via orthology, IEA based on ERBB2 (Hsa)
- alb.S: marker via orthology, IEA based on ALB (Hsa)
- srf.S: implicated via orthology, IEA based on SRF (Hsa)
- pde5a.S: marker via orthology, IEA based on PDE5A (Hsa)
- fto.L: implicated via orthology, IEA based on FTO (Hsa)
- mttp.L: implicated via orthology, IEA based on MTTP (Hsa)
- cd36.S: marker via orthology, IEA based on CD36 (Hsa)
- hspd1.S: implicated via orthology, IEA based on HSPD1 (Hsa)
- cyba.S: implicated via orthology, IEA based on CYBA (Hsa)
- prkd1.L: implicated via orthology, IEA based on PRKD1 (Hsa)
- lepr.S: implicated via orthology, IEA based on LEPR (Hsa)
- uts2.S: marker via orthology, IEA based on UTS2 (Hsa)
- hspa1a.S (heat shock protein family A (Hsp70) member 1A S homeolog): implicated via orthology, IEA based on HSPA1A (Hsa)
- adamts13.L: marker via orthology, IEA based on ADAMTS13 (Hsa)
- tgfb1.L: marker via orthology, IEA based on TGFB1 (Hsa)
- cpb2.L: implicated via orthology, IEA based on CPB2 (Hsa)
- ccn1.S: implicated via orthology, IEA based on CCN1 (Hsa)
- cacna2d2.S: marker via orthology, IEA based on CACNA2D2 (Hsa)
- alb.L: marker via orthology, IEA based on ALB (Hsa)
- phactr1.L: implicated via orthology, IEA based on PHACTR1 (Hsa) | marker via orthology, IEA based on PHACTR1 (Hsa)
- nppb.S: marker via orthology, IEA based on NPPB (Hsa)
- tbx2.S: implicated via orthology, IEA based on TBX2 (Hsa)
- ppara.S: implicated via orthology, IEA based on PPARA (Hsa)
- oaz1.S: implicated via orthology, IEA based on OAZ1 (Hsa)
- agxt2.S: implicated via orthology, IEA based on AGXT2 (Hsa)
- scn5a.S: implicated via orthology, IEA based on SCN5A (Hsa)
- kdr.L (kinase insert domain receptor L homeolog): marker via orthology, IEA based on KDR (Hsa)
- pla2g7.L: marker via orthology, IEA based on PLA2G7 (Hsa)
- hspa1a.L: implicated via orthology, IEA based on HSPA1A (Hsa)
- mttp.S: implicated via orthology, IEA based on MTTP (Hsa)
- pltp.L: marker via orthology, IEA based on PLTP (Hsa)
- ccn1.L: implicated via orthology, IEA based on CCN1 (Hsa)
- erbb2.L: marker via orthology, IEA based on ERBB2 (Hsa)
- apoa4.S (apolipoprotein A4 S homeolog): implicated via orthology, IEA based on APOA4 (Hsa)
- lgals2.S: implicated via orthology, IEA based on LGALS2 (Hsa)
- tnf.L: marker via orthology, IEA based on TNF (Hsa)
- msr1.L: marker via orthology, IEA based on MSR1 (Hsa)
- hsd11b1.L: implicated via orthology, IEA based on HSD11B1 (Hsa)
- rbp4.S (retinol binding protein 4 S homeolog): marker via orthology, IEA based on RBP4 (Hsa)
- ank2.S (ankyrin 2, neuronal S homeolog): implicated via orthology, IEA based on ANK2 (Hsa)
- lipc.S: implicated via orthology, IEA based on LIPC (Hsa)
- pecam1.S (platelet and endothelial cell adhesion molecule 1 S homeolog): marker via orthology, IEA based on PECAM1 (Hsa)
- slc6a4l.S: implicated via orthology, IEA based on SLC6A4 (Hsa)
- atf3.S: implicated via orthology, IEA based on ATF3 (Hsa)
- slc6a4.S: implicated via orthology, IEA based on SLC6A4 (Hsa)
- ggt1.L: marker via orthology, IEA based on GGT1 (Hsa)
- agxt2.L: implicated via orthology, IEA based on AGXT2 (Hsa)
- pcsk9.L: implicated via orthology, IEA based on PCSK9 (Hsa)
- dab2ip.S: implicated via orthology, IEA based on DAB2IP (Hsa)
- kat8.L: implicated via orthology, IEA based on KAT8 (Hsa)
- cd40lg.S: marker via orthology, IEA based on CD40LG (Hsa)
- serpinf2.S: marker via orthology, IEA based on SERPINF2 (Hsa)
- cyba.L: implicated via orthology, IEA based on CYBA (Hsa)
- mgp.L: implicated via orthology, IEA based on MGP (Hsa)
- gpx4.S: marker via orthology, IEA based on GPX4 (Hsa)
- itga2.L: implicated via orthology, IEA based on ITGA2 (Hsa)
- fgf2.L: marker via orthology, IEA based on FGF2 (Hsa)
- apob.S: implicated via orthology, IEA based on APOB (Hsa)
- oaz1.L: implicated via orthology, IEA based on OAZ1 (Hsa)
- ggt1.S: marker via orthology, IEA based on GGT1 (Hsa)
- mlxip.L: implicated via orthology, IEA based on MLXIP (Hsa)
- pon2.L: implicated via orthology, IEA based on PON2 (Hsa)
- sod3.S: implicated via orthology, IEA based on SOD3 (Hsa)
- pltp.S: marker via orthology, IEA based on PLTP (Hsa)
- stox1.L: implicated via orthology, IEA based on STOX1 (Hsa)
- il6.S: marker via orthology, IEA based on IL6 (Hsa)
- hmgb1.L: implicated via orthology, IEA based on HMGB1 (Hsa)
- jup.L: implicated via orthology, IEA based on JUP (Hsa)
- ryr1.L: implicated via orthology, IEA based on RYR1 (Hsa)
- ampd1.S: implicated via orthology, IEA based on AMPD1 (Hsa)
- cacna2d2.L: marker via orthology, IEA based on CACNA2D2 (Hsa)
- mgp.S: implicated via orthology, IEA based on MGP (Hsa)
- igf1.S: implicated via orthology, IEA based on IGF1 (Hsa) | marker via orthology, IEA based on IGF1 (Hsa)
- adrb2.L: implicated via orthology, IEA based on ADRB2 (Hsa)
- kat2b.S: implicated via orthology, IEA based on KAT2B (Hsa)
- agtr1.S (angiotensin II receptor type 1 S homeolog): implicated via orthology, IEA based on AGTR1 (Hsa)
- lrp1.S: implicated via orthology, IEA based on LRP1 (Hsa)
- hmox1.L: implicated via orthology, IEA based on HMOX1 (Hsa) | marker via orthology, IEA based on HMOX1 (Hsa)
- slc25a4.L: marker via orthology, IEA based on SLC25A4 (Hsa)
- irf8.L: implicated via orthology, IEA based on IRF8 (Hsa)
- igfals.L: implicated via orthology, IEA based on IGFALS (Hsa)
- lipc.L: implicated via orthology, IEA based on LIPC (Hsa)
- scn5a.L: implicated via orthology, IEA based on SCN5A (Hsa)
- adrb2.S: implicated via orthology, IEA based on ADRB2 (Hsa)
- slc25a4.S: marker via orthology, IEA based on SLC25A4 (Hsa)
- vegfa.L: marker via orthology, IEA based on VEGFA (Hsa)
- csf3.S: implicated via orthology, IEA based on CSF3 (Hsa)
- ace2.S: implicated via orthology, IEA based on ACE2 (Hsa)
- srf.L: implicated via orthology, IEA based on SRF (Hsa)
- gh1.S (growth hormone 1 S homeolog): implicated via orthology, IEA based on GH1 (Hsa)
- mtrr.L (5-methyltetrahydrofolate-homocysteine methyltransferase reductase L homeolog): implicated via orthology, IEA based on MTRR (Hsa)
- lrp1.L: implicated via orthology, IEA based on LRP1 (Hsa)
- kat2b.L: implicated via orthology, IEA based on KAT2B (Hsa)
- ppp3r1.L: implicated via orthology, IEA based on PPP3R1 (Hsa)
- tnnt2.L: implicated via orthology, IEA based on TNNT2 (Hsa)
- pecam1.L: marker via orthology, IEA based on PECAM1 (Hsa)
- pon2.S (paraoxonase 2 S homeolog): implicated via orthology, IEA based on PON2 (Hsa)
- mmp1.S: implicated via orthology, IEA based on MMP1 (Hsa)
- selp.L: marker via orthology, IEA based on SELP (Hsa)
- a2m.S: marker via orthology, IEA based on A2M (Hsa)
- adm.L: marker via orthology, IEA based on ADM (Hsa)
- crp.L: implicated via orthology, IEA based on CRP (Hsa)
- hmgb1.S: implicated via orthology, IEA based on HMGB1 (Hsa)
- stox1.S: implicated via orthology, IEA based on STOX1 (Hsa)
- kdr.S: marker via orthology, IEA based on KDR (Hsa)
- cpb2.S: implicated via orthology, IEA based on CPB2 (Hsa)
- mthfr.S: implicated via orthology, IEA based on MTHFR (Hsa)
- meis1.S: marker via orthology, IEA based on MEIS1 (Hsa)
- nfatc4.S: implicated via orthology, IEA based on NFATC4 (Hsa)
- npy.L: marker via orthology, IEA based on NPY (Hsa)
- ank2.L: implicated via orthology, IEA based on ANK2 (Hsa)
- selp.S (selectin P S homeolog): marker via orthology, IEA based on SELP (Hsa)
- tgfb1.S: marker via orthology, IEA based on TGFB1 (Hsa)
- vwf.L: marker via orthology, IEA based on VWF (Hsa)
- nos2.L: marker via orthology, IEA based on NOS2 (Hsa)
- uts2.L: marker via orthology, IEA based on UTS2 (Hsa)
- nos2.S: marker via orthology, IEA based on NOS2 (Hsa)
- cd40lg.L: marker via orthology, IEA based on CD40LG (Hsa)
- hmox1.S: implicated via orthology, IEA based on HMOX1 (Hsa) | marker via orthology, IEA based on HMOX1 (Hsa)
- mtr.L: implicated via orthology, IEA based on MTR (Hsa)
- serpina1.S: implicated via orthology, IEA based on SERPINA1 (Hsa)
- nppb.L: marker via orthology, IEA based on NPPB (Hsa)
- glul.S: implicated via orthology, IEA based on GLUL (Hsa)
- crem.S: implicated via orthology, IEA based on CREM (Hsa)
- rbp4.L: marker via orthology, IEA based on RBP4 (Hsa)
- msr1.S: marker via orthology, IEA based on MSR1 (Hsa)
- f13a1.S: implicated via orthology, IEA based on F13A1 (Hsa)
- crp.2.L (C-reactive protein, pentraxin-related, gene 2 L homeolog): implicated via orthology, IEA based on CRP (Hsa)
- ppp3cb.S: implicated via orthology, IEA based on PPP3CB (Hsa)
- tnf.S: marker via orthology, IEA based on TNF (Hsa)
- igf1.L: marker via orthology, IEA based on IGF1 (Hsa) | implicated via orthology, IEA based on IGF1 (Hsa)
- ephx2.L: implicated via orthology, IEA based on EPHX2 (Hsa)
- gpx1.L: marker via orthology, IEA based on GPX1 (Hsa)
- atf3.L: implicated via orthology, IEA based on ATF3 (Hsa)
- hsd11b1.S: implicated via orthology, IEA based on HSD11B1 (Hsa)
- ogg1.L: implicated via orthology, IEA based on OGG1 (Hsa)
- pde5a.L: marker via orthology, IEA based on PDE5A (Hsa)
- ppara.L: implicated via orthology, IEA based on PPARA (Hsa)
- agtr1.L (angiotensin II receptor type 1 L homeolog): implicated via orthology, IEA based on AGTR1 (Hsa)
- prkd1.S: implicated via orthology, IEA based on PRKD1 (Hsa)
- mmp1.L: implicated via orthology, IEA based on MMP1 (Hsa)
- nfatc4.L: implicated via orthology, IEA based on NFATC4 (Hsa)
- f2.L: marker via orthology, IEA based on F2 (Hsa)
- adrb1.S: implicated via orthology, IEA based on ADRB1 (Hsa)
- cd40.S: implicated via orthology, IEA based on CD40 (Hsa)
- hspd1.L: implicated via orthology, IEA based on HSPD1 (Hsa)
- slc6a4l.L: implicated via orthology, IEA based on SLC6A4 (Hsa)
- xdh.S: implicated via orthology, IEA based on XDH (Hsa)
- slc6a4.L: implicated via orthology, IEA based on SLC6A4 (Hsa)
- gch1.S: implicated via orthology, IEA based on GCH1 (Hsa)
- ppp3cb.L: implicated via orthology, IEA based on PPP3CB (Hsa)
- ada.S: marker via orthology, IEA based on ADA (Hsa)
- f5.L: implicated via orthology, IEA based on F5 (Hsa)
- flt1.S: marker via orthology, IEA based on FLT1 (Hsa)
- adm.S: marker via orthology, IEA based on ADM (Hsa)
- adipoq.L: marker via orthology, IEA based on ADIPOQ (Hsa)
- ada.2.S: marker via orthology, IEA based on ADA (Hsa)
- corin.L: implicated via orthology, IEA based on CORIN (Hsa)
- npy.S (neuropeptide Y S homeolog): marker via orthology, IEA based on NPY (Hsa)
- dab2ip.L: implicated via orthology, IEA based on DAB2IP (Hsa)
- trim44.S: marker via orthology, IEA based on TRIM44 (Hsa)
- myh15.L (myosin heavy chain 15 L homeolog): implicated via orthology, IEA based on MYH15 (Hsa)
- jup.S: implicated via orthology, IEA based on JUP (Hsa)
- adrb1.L: implicated via orthology, IEA based on ADRB1 (Hsa)
- s100a1.S: marker via orthology, IEA based on S100A1 (Hsa)
- gpx3.L: marker via orthology, IEA based on GPX3 (Hsa)
- il1b.L: implicated via orthology, IEA based on IL1B (Hsa)
- il6.L: marker via orthology, IEA based on IL6 (Hsa)
- f3.S: implicated via orthology, IEA based on F3 (Hsa)

Identifier: DOID:114
Synonyms: cardiac disease; cardiac diseases; heart diseases
Parent terms: is a thoracic disease; is a cardiovascular system disease
Child terms with annotated genes: hereditary systemic amyloidosis 1 (2); cardiomyopathy (448); endocardium disease (9); pericardium disease (4); chronic atrial and intestinal dysrhythmia (1); FICUS syndrome (2); GM1 gangliosidosis type 1 (1); immunoglobulin light chain amyloidosis (4); agenesis of corpus callosum, cardiac, ocular, and genital syndrome (2); lethal congenital glycogen storage disease of heart (2); heart conduction disease (130); endocarditis (1); cystic echinococcosis (2); congenital heart disease (327); heart valve disease (236); congestive heart failure (206); Cardiac Arrhythmias (147); Cardiomegaly (272); Ventricular Outflow Obstruction (197); Myocardial Ischemia (375); heart aneurysm (2)
